Uterine Cervical Neoplasms
Mus musculus, Rat Genome Database disease ontology annotations

Tumors or cancer of the UTERINE CERVIX.

Identifier: DOID:9003373
Synonyms: cervical neoplasm; cervical neoplasms; cervix neoplasm; cervix neoplasms; neoplasm of uterine cervix; tumor of the cervix uteri
Parent terms: is a cervix disease; is a Uterine Neoplasms
Child terms with annotated genes: Human papillomavirus infectious disease (60); cervical cancer (6197); cervix uteri carcinoma in situ (48)
Further genes annotated only to more specific terms: 6187
Evidence codes: IEP expression pattern; ISO sequence orthology

Genes annotated directly (82):
- Yy1 (YY1 transcription factor): ISO from CTD PMID:21792014
- Vegfa (vascular endothelial growth factor A): ISO PMID:19723043; ISO from CTD PMID:26432044 | disease progression, ISO PMID:19783962
- Ccnd1 (cyclin D1): ISO from CTD PMID:26432044 | onset, ISO PMID:18355450
- Terc (telomerase RNA component): disease progression, ISO PMID:17054308
- Kdr (kinase insert domain protein receptor): disease progression, ISO PMID:11218896
- Birc5 (baculoviral IAP repeat-containing 5): ISO PMID:17364499; ISO PMID:17877643; ISO from CTD PMID:26432044 | disease progression, ISO PMID:17890889
- Fasl (Fas ligand): ISO PMID:17433060
- Clptm1l (CLPTM1-like): ISO from CTD PMID:19151717
- Mlh1 (mutL homolog 1): ISO PMID:15807307
- Rela (Rela proto-oncogene, NFKB subunit): ISO PMID:16850495; ISO PMID:17098279
- Cdk4 (cyclin dependent kinase 4): ISO PMID:11311493 | disease progression, ISO PMID:18301453
- Mthfr (methylenetetrahydrofolate reductase): ISO from CTD PMID:17303386
- Wnt5a (WNT family member 5A): ISO from CTD PMID:25061499
- Cdkn2b (cyclin dependent kinase inhibitor 2B): ISO PMID:17632454
- Casp8 (caspase 8): ISO from CTD PMID:17450141
- Erbb2 (erb-b2 receptor tyrosine kinase 2): disease progression, ISO PMID:16157365; ISO PMID:17465227
- Hdac1 (histone deacetylase 1): ISO PMID:19147762
- Pten (phosphatase and tensin homolog): ISO PMID:17672936; ISO PMID:17727244
- Hotair (HOX transcript antisense RNA (non-protein coding)): ISO from CTD PMID:29572071
- Phb1 (prohibitin 1): disease progression, ISO PMID:16426920
- Hdac6 (histone deacetylase 6): ISO PMID:19147762
- St14 (suppression of tumorigenicity 14 (colon carcinoma)): severity, ISO PMID:16021568
- Top2a (topoisomerase (DNA) II alpha): ISO PMID:19347305
- Ccng1 (cyclin G1): ISO PMID:16845792
- Mtor (mechanistic target of rapamycin kinase): ISO from CTD PMID:18058806
- Cyld (CYLD lysine 63 deubiquitinase): ISO from CTD PMID:29477382
- Dnmt1 (DNA methyltransferase 1): ISO PMID:17196739
- Ccne1 (cyclin E1): IEP PMID:17308103 | disease progression, ISO PMID:16538218
- Fgfr3 (fibroblast growth factor receptor 3): ISO from CTD; ISO from OMIM
- Timp3 (tissue inhibitor of metalloproteinase 3): ISO PMID:16736496; ISO PMID:17976707
- Thrb (thyroid hormone receptor beta): ISO PMID:9462708
- Erbb3 (erb-b2 receptor tyrosine kinase 3): disease progression, ISO PMID:17465227
- Cdk2 (cyclin dependent kinase 2): ISO PMID:18299147
- Mgp (matrix Gla protein): ISO PMID:17960611
- Notch2 (notch 2): ISO from CTD PMID:25061499
- Cd46 (CD46 antigen, complement regulatory protein): ISO PMID:9358772
- Trp73 (transformation related protein 73): ISO PMID:11870517; ISO PMID:17504382 | disease progression, ISO PMID:16818688
- Flt1 (FMS-like tyrosine kinase 1): ISO PMID:17306351
- Mir501 (microRNA 501): ISO from CTD PMID:29477382
- Cadm1 (cell adhesion molecule 1): ISO PMID:15589594 | severity, ISO PMID:17009984
- Mir543 (microRNA 543): ISO from CTD PMID:30710498
- Rarb (retinoic acid receptor, beta): ISO from CTD PMID:17961338
- Cdkn2a (cyclin dependent kinase inhibitor 2A): ISO PMID:17369842; ISO PMID:17415114 | disease progression, ISO PMID:16415792
- Tert (telomerase reverse transcriptase): ISO PMID:17644806; ISO from CTD PMID:19151717
- Chek2 (checkpoint kinase 2): ISO PMID:18299147
- Notch1 (notch 1): ISO from CTD PMID:25061499
- Erbb4 (erb-b2 receptor tyrosine kinase 4): ISO PMID:17465227
- Msh2 (mutS homolog 2): ISO PMID:15807307; ISO PMID:17596548
- Xiap (X-linked inhibitor of apoptosis): severity, ISO PMID:18325467
- Hras (Hras proto-oncogene, GTPase): ISO PMID:14984964
- Adam9 (ADAM metallopeptidase domain 9): ISO PMID:19473694
- Ctnnb1 (catenin beta 1): ISO PMID:15863126; ISO from CTD PMID:25061499
- Skp2 (S-phase kinase-associated protein 2): ISO PMID:18559093 | disease progression, ISO PMID:19094580
- Jak2 (Janus kinase 2): ISO from CTD PMID:27470402
- Fgfr2 (fibroblast growth factor receptor 2): ISO PMID:17306351
- Egfr (epidermal growth factor receptor): ISO from CTD PMID:18703609 | disease progression, ISO PMID:17465227
- Cdh1 (cadherin 1): ISO PMID:17894941
- Stat3 (signal transducer and activator of transcription 3): ISO PMID:17311011; ISO from CTD PMID:25061499
- Igfbp3 (insulin-like growth factor binding protein 3): ISO PMID:14675666
- Cd44 (CD44 antigen): ISO PMID:16998464 | disease progression, ISO PMID:17464868
- Fhit (fragile histidine triad gene): ISO PMID:16115913; ISO PMID:17467893
- Fancf (Fanconi anemia, complementation group F): ISO PMID:15126331
- Hdac2 (histone deacetylase 2): ISO PMID:19147762
- H2-Eb1 (histocompatibility 2, class II antigen E beta): ISO PMID:10755413 | susceptibility, ISO PMID:12447731; ISO PMID:19272325
- Ca9 (carbonic anhydrase 9): ISO PMID:12687273 | treatment, ISO PMID:17308115
- Smad4 (SMAD family member 4): ISO from ClinVar PMID:10479724
- Cdkn1a (cyclin dependent kinase inhibitor 1A): ISO PMID:18203777
- Mmp2 (matrix metallopeptidase 2): ISO PMID:16619570
- Cdkn1b (cyclin dependent kinase inhibitor 1B): disease progression, ISO PMID:18301453
- Grep1 (glycine rich extracellular protein 1): ISO from CTD PMID:34652879
- Ptgs2 (prostaglandin-endoperoxide synthase 2): ISO PMID:18565574
- Myc (Myc proto-oncogene, bHLH transcription factor): ISO from CTD PMID:26432044
- Ercc1 (excision repair cross-complementing rodent repair deficiency, complementation group 1): ISO from CTD PMID:20934765
- Dnmt3b (DNA methyltransferase 3B): ISO PMID:22330137 | susceptibility, ISO PMID:23677709
- Pou4f1 (POU domain, class 4, transcription factor 1): ISO from CTD PMID:21928122
- Crebbp (CREB binding protein): ISO from ClinVar PMID:21390126
- Kras (Kras proto-oncogene, GTPase): ISO PMID:14984964
- Wnt2 (WNT family member 2): ISO from CTD PMID:25061499
- Ctnna1 (catenin alpha 1): ISO PMID:11161853
- Tspan1 (tetraspanin 1): ISO PMID:12115476
- Hes1 (hes family bHLH transcription factor 1): ISO from CTD PMID:25061499
- Pias3 (protein inhibitor of activated STAT 3): ISO from CTD PMID:25061499

Shown not to apply (1):
- Fhit : no association, ISO PMID:9462708
